Compounds and their targets, Probes & Drugs
Organism: Homo sapiens

PD227770: RAB9A (biochemical pActivity 5.9); NPC1 (biochemical pActivity 7.0); RORC (biochemical pActivity 5.93)
WAY-325331: RAB9A (biochemical pActivity 5.95); NPC1 (biochemical pActivity 5.9)
WAY-629783: RAB9A (biochemical pActivity 6.0); SMN1 (biochemical pActivity 4.9); NPC1 (biochemical pActivity 5.95)
PD233891: RAB9A (biochemical pActivity 6.05); KDM4E (biochemical pActivity 4.4); NPC1 (biochemical pActivity 5.95)
PD233063: RAB9A (biochemical pActivity 6.1); NPC1 (biochemical pActivity 6.05)
PD231862: RAB9A (biochemical pActivity 6.1); NPC1 (biochemical pActivity 6.2); RORC (biochemical pActivity 4.85)
PD229419: RAB9A (biochemical pActivity 6.15)
PD229723: RAB9A (biochemical pActivity 6.15); NPC1 (biochemical pActivity 5.9)
PD230416: RAB9A (biochemical pActivity 6.15); NPC1 (biochemical pActivity 6.0)
WAY-311083: RAB9A (biochemical pActivity 6.15); RORC (biochemical pActivity 4.55); NPC1 (biochemical pActivity 5.95)
PD233447: RAB9A (biochemical pActivity 6.2); AMPC (biochemical pActivity 5.55); HSD17B10 (biochemical pActivity 7.4)
WAY-356842: RAB9A (biochemical pActivity 6.2); NPC1 (biochemical pActivity 5.9)
WAY-651296: RAB9A (biochemical pActivity 6.2); NPC1 (biochemical pActivity 6.0)
PD229328: RAB9A (biochemical pActivity 6.2); NPC1 (biochemical pActivity 6.05)
PD227639: RAB9A (biochemical pActivity 6.25); NPC1 (biochemical pActivity 6.5)
PD228896: RAB9A (biochemical pActivity 6.45); NPC1 (biochemical pActivity 6.15)
PD231954: RAB9A (biochemical pActivity 6.5); KMT2A (biochemical pActivity 4.6); MEN1 (biochemical pActivity 4.6)
WAY-653678: RAB9A (biochemical pActivity 6.5); NPC1 (biochemical pActivity 6.5)
PD228292: RAB9A (biochemical pActivity 6.5); RORC (biochemical pActivity 5.68); NPC1 (biochemical pActivity 7.05)
PD120571: RAB9A (biochemical pActivity 6.55); NPC1 (biochemical pActivity 6.35)
PD231516: RAB9A (biochemical pActivity 6.55); NPC1 (biochemical pActivity 6.5)
PD121095: RAC1 (biochemical pActivity 5.06)
Rac1-IN-4: RAC1 (biochemical pActivity 6.28)
Rac1-IN-5: RAC1 (biochemical pActivity 9.0; cellular pActivity 9.17)
PD078564: RAC1 (cellular pActivity 4.68); PAK1 (cellular pActivity 5.4)
EHop-016: RAC1 (cellular pActivity 5.74)
EHT 1864: RAC3 (biochemical pActivity 6.64); RAC2 (biochemical pActivity 7.22); RAC1 (biochemical pActivity 7.3; cellular pActivity 6.2)
RI-2: RAD51 (biochemical pActivity 4.36); RAD1 (biochemical pActivity 4.36)
CAM833: RAD51 (biochemical pActivity 6.44)
CAY10760: RAD51 (cellular pActivity 4.74)
Chrysomycin B: RAD52 (biochemical pActivity 4.72)
RANITIDINE: RAD52 (biochemical pActivity 4.74)
PD027639: RAD52 (biochemical pActivity 4.78)
PD120658: RAD52 (biochemical pActivity 4.88); MITF (cellular pActivity 4.54)
PD027974: RAD52 (biochemical pActivity 5.0)
AROMOLINE: RAD52 (biochemical pActivity 5.03)
ML183 Analog: RAD52 (biochemical pActivity 5.12)
D-I03: RAD52 (biochemical pActivity 5.3; cellular pActivity 4.68)
WAY-299418: RAD52 (biochemical pActivity 5.61); IRAK4 (biochemical pActivity 6.55); GFER (biochemical pActivity 5.26)
STRICTININ: RAD52 (biochemical pActivity 5.82)
